Organism: Homo sapiens
Source: GenCC gene-disease validity submissions

Genes (1):
- TARDBP (TAR DNA binding protein): limited (autosomal dominant, Broad Center for Mendelian Genomics) PMID:20959352 PMID:28256728

Disease: inclusion body myositis
Identifier: MONDO:0007827
